Organism: Mus musculus
Source: Mouse Genome Informatics, Mammalian Phenotype annotations of single-gene genotypes

Genes whose perturbation gives this phenotype (51):
- Cp (ceruloplasmin): Cp<tm1Samd>/Cp<tm1Samd> PMID:16988052
- Plp1 (proteolipid protein (myelin) 1): Plp1<jp-rsh>/Plp1<jp-rsh> PMID:1694232; Plp1<jp-rsh>/Y PMID:1694232; Plp1<jp>/Y PMID:7365509
- Gfap (glial fibrillary acidic protein): Gfap<tm1Ldtk>/Gfap<tm1Ldtk> PMID:8893019; Gfap<tm1Mes>/Gfap<tm1Mes> PMID:8692820; Gfap<tm1Pkny>/Gfap<tm1Pkny> PMID:11701765; 6 more
- Lifr (LIF receptor alpha): Lifr<tm1Imx>/Lifr<tm1Imx> PMID:7789261
- Ins2 (insulin II): Ins2<Akita>/Ins2<+> PMID:15914643
- Ldlr (low density lipoprotein receptor): Ldlr<tm1Her>/Ldlr<tm1Her> PMID:18410513
- Cln3 (CLN3 lysosomal/endosomal transmembrane protein, battenin): Cln3<em1Dprc>/Cln3<em1Dprc> PMID:32601357
- Serpine2 (serine (or cysteine) peptidase inhibitor, clade E, member 2): Serpine2<tm1Dmn>/Serpine2<tm1Dmn> PMID:17409116
- Lif (leukemia inhibitory factor): Lif<tm1Stw>/Lif<tm1Stw> PMID:18521186
- Htra2 (HtrA serine peptidase 2): Htra2<mnd2>/Htra2<mnd2> PMID:12009762
- Psap (prosaposin): Psap<tm1Suz>/Psap<tm1Suz> PMID:9678511
- Kcna1 (potassium voltage-gated channel, shaker-related subfamily, member 1): Kcna1<mceph>/Kcna1<mceph> PMID:8995755
- Abcd2 (ATP-binding cassette, sub-family D member 2): Abcd2<tm1Apuj>/Abcd2<tm1Apuj> PMID:15489218
- Adgrg1 (adhesion G protein-coupled receptor G1): Adgrg1<tm1Lex>/Adgrg1<tm1Lex> PMID:19515912
- Prkab1 (protein kinase, AMP-activated, beta 1 non-catalytic subunit): Prkab1<Gt(RRR454)Byg>/Prkab1<Gt(RRR454)Byg> PMID:19217427
- Sumf1 (sulfatase modifying factor 1): Sumf1<Gt(RST760)Byg>/Sumf1<Gt(RST760)Byg> PMID:17360554
- Abcd1 (ATP-binding cassette, sub-family D member 1): Abcd1<tm1Kds>/Y PMID:15489218
- Mlc1 (megalencephalic leukoencephalopathy with subcortical cysts 1 homolog (human)): Mlc1<tm1(tetO)Kftnk>/Mlc1<tm1(tetO)Kftnk> PMID:27748972; Mlc1<tm1.1Vdk>/Mlc1<tm1.1Vdk> PMID:25382142
- Tlr2 (toll-like receptor 2): Tlr2<tm1Aki>/Tlr2<tm1Aki> PMID:17704767
- Tk2 (thymidine kinase 2, mitochondrial): Tk2<tm1Mihi>/Tk2<tm1Mihi> PMID:18467430
- Il6st (interleukin 6 signal transducer): Il6st<tm3Thir>/Il6st<tm3Thir> PMID:10661409
- Ptpn6 (protein tyrosine phosphatase, non-receptor type 6): Ptpn6<me>/Ptpn6<me> PMID:11745639
- Pdgfb (platelet derived growth factor subunit B): Pdgfb<tm3.1Cbet>/Pdgfb<tm3.1Cbet> PMID:20944627
- Gls (glutaminase): Gls<tm1a(KOMP)Mbp>/Gls<tm1a(KOMP)Mbp> PMID:28427419
- Clcn3 (chloride channel, voltage-sensitive 3): Clcn3<tm1Suc>/Clcn3<tm1Suc> PMID:12059962
- Nhlrc1 (NHL repeat containing 1): Nhlrc1<tm1(KOMP)Vlcg>/Nhlrc1<tm1(KOMP)Vlcg> PMID:21882344
- Esr2 (estrogen receptor 2 (beta)): Esr2<tm1Unc>/Esr2<tm1Unc> PMID:11226319
- Atr (ataxia telangiectasia and Rad3 related): Atr<tm1Ofc>/Atr<tm1Ofc> PMID:19620979
- Thap11 (THAP domain containing 11): Thap11<em1Poche>/Thap11<em1Poche> PMID:35013307
- Snta1 (syntrophin, acidic 1): Snta1<tm1Scf>/Snta1<tm1Scf> PMID:12578959
- Galc (galactosylceramidase): Galc<twi>/Galc<twi> PMID:12270695
- Hsf1 (heat shock factor 1): Hsf1<tm1Ijb>/Hsf1<tm1Ijb> PMID:15183515
- Cav1 (caveolin 1, caveolae protein): Cav1<tm1Mls>/Cav1<tm1Mls> PMID:21203469
- Fa2h (fatty acid 2-hydroxylase): Fa2h<tm1.1Hama>/Fa2h<tm1.1Hama> PMID:21491498
- Cadm1 (cell adhesion molecule 1): Cadm1<Gt(XI486)Byg>/Cadm1<+> PMID:17130425
- Aspm (abnormal spindle microtubule assembly): Aspm<tm1(cre)Mrc>/Aspm<tm1(cre)Mrc> PMID:26581405
- Pea15a (proliferation and apoptosis adaptor protein 15A): Pea15a<tm1Chne>/Pea15a<tm1Chne> PMID:10493725
- Hepacam (hepatocyte cell adhesion molecule): Hepacam<tm1Vlcg>/Hepacam<tm1Vlcg> PMID:28695146
- Mt3 (metallothionein 3): Mt3<tm1Rpa>/Mt3<tm1Rpa> PMID:9006971
- Vps54 (VPS54 GARP complex subunit): Vps54<wr>/Vps54<wr> PMID:8006678
- Vim (vimentin): Vim<tm1Cba>/Vim<tm1Cba> PMID:12177195; Vim<tm1Cba>/Vim<tm1Cba> PMID:11701765
- Cbs (cystathionine beta-synthase): Cbs<tm1Unc>/Cbs<+> PMID:25016930
- 2310061I04Rik (RIKEN cDNA 2310061I04 gene): 2310061I04Rik<m1Ifd>/2310061I04Rik<m1Ifd> PMID:39631040
- Eif2b5 (eukaryotic translation initiation factor 2B, subunit 5 epsilon): Eif2b5<tm1Itl>/Eif2b5<tm1Itl> PMID:20826436; Eif2b5<tm1Itl>/Eif2b5<tm1Itl> PMID:23056417; Eif2b5<tm1.1Vdk>/Eif2b5<tm1.1Vdk> PMID:26974157
- Slc4a3 (solute carrier family 4 (anion exchanger), member 3): Slc4a3<tm1Ges>/Slc4a3<tm1Ges> PMID:17786210
- Braf (B-Raf proto-oncogene, serine/threonine kinase): Braf<tm1Bbd>/Braf<+> PMID:21383153
- Rs1 (retinoschisis (X-linked, juvenile) 1 (human)): Rs1<tm1.1Rom>/Y PMID:31174210; Rs1<tm2.1Rom>/Y PMID:31174210; Rs1<tm3.1Rom>/Y PMID:31174210
- Id4 (inhibitor of DNA binding 4): Id4<tm1Fsky>/Id4<tm1Fsky> PMID:15882580
- Eif2b4 (eukaryotic translation initiation factor 2B, subunit 4 delta): Eif2b4<tm1.1Vdk>/Eif2b4<tm1.1Vdk> PMID:26974157
- Spi1 (Spi-1 proto-oncogene): Spi1<tm1Ram>/Spi1<tm1Ram> PMID:17043238
- Il6 (interleukin 6): Il6<tm1Kopf>/Il6<tm1Kopf> PMID:12223557

Further genes annotated to more specific terms (111):
- 2310039L15Rik (RIKEN cDNA 2310039L15 gene)
- Acp2 (acid phosphatase 2, lysosomal)
- Afg3l2 (AFG3-like AAA ATPase 2)
- Aga (aspartylglucosaminidase)
- Alg13 (asparagine-linked glycosylation 13)
- Als2 (alsin Rho guanine nucleotide exchange factor)
- Ap5z1 (adaptor-related protein complex 5, zeta 1 subunit)
- App (amyloid beta precursor protein)
- Arsa (arylsulfatase A)
- Arsg (arylsulfatase G)
- Asah1 (N-acylsphingosine amidohydrolase 1)
- Aspa (aspartoacylase)
- Ass1 (argininosuccinate synthetase 1)
- Atp13a2 (ATPase type 13A2)
- Atp1a3 (ATPase, Na+/K+ transporting, alpha 3 polypeptide)
- Atp2b1 (ATPase, Ca++ transporting, plasma membrane 1)
- Atrn (attractin)
- Atxn3 (ataxin 3)
- Atxn7 (ataxin 7)
- Cacna1g (calcium channel, voltage-dependent, T type, alpha 1G subunit)
- Canx (calnexin)
- Cd81 (CD81 antigen)
- Cers1 (ceramide synthase 1)
- Clcn7 (chloride channel, voltage-sensitive 7)
- Cln6 (ceroid-lipofuscinosis, neuronal 6)
- Cntf (ciliary neurotrophic factor)
- Cntnap2 (contactin associated protein-like 2)
- cod (cerebellar outflow degeneration)
- Col4a1 (collagen, type IV, alpha 1)
- Coq9 (coenzyme Q9)
- Dnai1 (dynein axonemal intermediate chain 1)
- Dner (delta/notch-like EGF repeat containing)
- Drd2 (dopamine receptor D2)
- Ebi3 (Epstein-Barr virus induced gene 3)
- Epg5 (ectopic P-granules 5 autophagy tethering factor)
- Ercc2 (excision repair cross-complementing rodent repair deficiency, complementation group 2)
- Ercc6 (excision repair cross-complementing rodent repair deficiency, complementation group 6)
- Ercc8 (excision repaiross-complementing rodent repair deficiency, complementation group 8)
- Fig4 (FIG4 phosphoinositide 5-phosphatase)
- Folh1 (folate hydrolase 1)
- Foxj1 (forkhead box J1)
- Fshr (follicle stimulating hormone receptor)
- Fuca1 (fucosidase, alpha-L- 1, tissue)
- Gatad2b (GATA zinc finger domain containing 2B)
- Gba1 (glucosylceramidase beta 1)
- Gjc2 (gap junction protein, gamma 2)
- Gnptab (N-acetylglucosamine-1-phosphate transferase, alpha and beta subunits)
- Gns (glucosamine (N-acetyl)-6-sulfatase)
- Grn (granulin)
- Hax1 (HCLS1 associated X-1)
- Hfe (homeostatic iron regulator)
- Hgsnat (heparan-alpha-glucosaminide N-acetyltransferase)
- Hprt1 (hypoxanthine phosphoribosyltransferase 1)
- Hsd17b4 (hydroxysteroid (17-beta) dehydrogenase 4)
- Htt (huntingtin)
- Impg2 (interphotoreceptor matrix proteoglycan 2)
- Iqsec2 (IQ motif and Sec7 domain 2)
- Kcnq3 (potassium voltage-gated channel, subfamily Q, member 3)
- Ltn1 (listerin E3 ubiquitin protein ligase 1)
- Lyst (lysosomal trafficking regulator)
- Map2k1 (mitogen-activated protein kinase kinase 1)
- Mapt (microtubule-associated protein tau)
- Marveld1 (MARVEL (membrane-associating) domain containing 1)
- Matr3 (matrin 3)
- Mdga2 (MAM domain containing glycosylphosphatidylinositol anchor 2)
- Mfsd8 (major facilitator superfamily domain containing 8)
- Mgat5b (mannoside acetylglucosaminyltransferase 5, isoenzyme B)
- Mgrn1 (mahogunin, ring finger 1)
- Mir592 (microRNA 592)
- Mrpl3 (mitochondrial ribosomal protein L3)
- Ndrg2 (N-myc downstream regulated gene 2)
- Ndufs4 (NADH:ubiquinone oxidoreductase core subunit S4)
- Nfe2l2 (nuclear factor, erythroid derived 2, like 2)
- Npc1 (NPC intracellular cholesterol transporter 1)
- Ntrk2 (neurotrophic tyrosine kinase, receptor, type 2)
- p23-ST1
- Parl (presenilin associated, rhomboid-like)
- Pcdha9 (protocadherin alpha 9)
- Pcdhg
- Pdcd6ip (programmed cell death 6 interacting protein)
- Phf21b (PHD finger protein 21B)
- Pi4k2a (phosphatidylinositol 4-kinase type 2 alpha)
- Pou3f2 (POU domain, class 3, transcription factor 2)
- Ppt1 (palmitoyl-protein thioesterase 1)
- Prnp (prion protein)
- Pten (phosphatase and tensin homolog)
- Rsph9 (radial spoke head 9 homolog (Chlamydomonas))
- Scarb2 (scavenger receptor class B, member 2)
- Scyl1 (SCY1-like 1 (S. cerevisiae))
- Sim1 (single-minded family bHLH transcription factor 1)
- Slc19a3 (solute carrier family 19, member 3)
- Slc25a46 (solute carrier family 25, member 46)
- Slc33a1 (solute carrier family 33 (acetyl-CoA transporter), member 1)
- Slc9a6 (solute carrier family 9 (sodium/hydrogen exchanger), member 6)
- Smpd3 (sphingomyelin phosphodiesterase 3, neutral)
- Sod1 (superoxide dismutase 1, soluble)
- Spg11 (SPG11, spatacsin vesicle trafficking associated)
- Taco1 (translational activator of mitochondrially encoded cytochrome c oxidase I)
- Tardbp (TAR DNA binding protein)
- Tbc1d7 (TBC1 domain family, member 7)
- Trappc9 (trafficking protein particle complex 9)
- Trib2 (tribbles pseudokinase 2)
- Tspan2 (tetraspanin 2)
- Tubb4a (tubulin, beta 4A class IVA)
- Vac14 (Vac14 homolog (S. cerevisiae))
- Vegfa (vascular endothelial growth factor A)
- Vps35 (VPS35 retromer complex component)
- Wdr45 (WD repeat domain 45)
- Wwox (WW domain-containing oxidoreductase)
- Zfp106 (zinc finger protein 106)
- Zfyve26 (zinc finger, FYVE domain containing 26)

Phenotype: abnormal astrocyte morphology
any structural anomaly of the large neuroglial (macroglial) cells in the central nervous system - the largest and most numerous neuroglial cells in the brain and spinal cord; astrocytes are irregularly shaped with many long processes, including those with 'end feet' which form the glial (limiting) membrane and directly and indirectly contribute to the blood-brain barrier; astrocytes regulate the extracellular ionic and chemical environment, and 'reactive astrocytes' (along with microglia) respond to injury
Identifier: MP:0002182
Synonyms: abnormal astrocytes morphology; abnormal astrocytic glia morphology; abnormal astroglia morphology; abnormal astroglial cell morphology
Parent terms: is a abnormal CNS glial cell morphology
Child terms with annotated genes: abnormal Bergmann glial cell morphology (7); abnormal astrocyte number (114); abnormal pituicyte morphology (3); abnormal astrocyte size (1)
